# regulation of protein transport (GO:0051223)

Organism: Caenorhabditis elegans
Source: WormEnrichr library GO Biological Process AutoRIF
Set type: genes linked to the term through PubMed papers that mention both

Genes (103):
- sys-1 (Beta-catenin homolog sys-1)
- unc-50 (Protein unc-50)
- cnnm-5 (Metal transporter cnnm-5)
- dma-1 (LRRCT domain-containing protein)
- dsh-2 (DiSHevelled related)
- cep-1 (Transcription factor cep-1)
- unc-2 (Voltage-dependent calcium channel type A subunit alpha-1)
- cil-7 (CILiary localization)
- vit-2 (Vitellogenin-2)
- arf-6 (ADP-ribosylation factor 6)
- oct-1 (Organic cation transporter 1)
- elt-2 (Transcription factor elt-2)
- oct-2 (Major facilitator superfamily (MFS) profile domain-containing protein)
- ftn-1 (Ferritin)
- tbc-2 (PH domain-containing protein)
- gck-2 (Mitogen-activated protein kinase kinase kinase kinase)
- mig-5 (Segment polarity protein dishevelled homolog mig-5)
- tax-2 (Cyclic nucleotide-binding domain-containing protein)
- chin-1 (Chimerin 2)
- inx-19 (Innexin-19)
- mdt-15 (Mediator of RNA polymerase II transcription subunit 15)
- C30H6.8 (protein-disulfide reductase)
- daf-16 (Forkhead box protein O)
- pbo-1 (EF-hand domain-containing protein)
- lrk-1 (Leucine-rich repeat serine/threonine-protein kinase 1)
- rab-7 (Ras-related protein Rab-7a)
- nlg-1 (Carboxylesterase type B domain-containing protein;Neuroligin-1)
- hsp-16.1 (Heat shock protein Hsp-16.1/Hsp-16.11)
- cup-5 (Polycystin cation channel PKD1/PKD2 domain-containing protein)
- pkc-3 (Protein kinase C-like 3)
- cav-1 (Caveolin;Caveolin-1)
- madd-4 (Protein madd-4)
- fpn-1.1 (Solute carrier family 40 member)
- exc-9 (Cysteine-rich protein 1)
- aak-2 (5'-AMP-activated protein kinase catalytic subunit alpha-2)
- let-2 (Collagen alpha-2(IV) chain)
- bkip-1 (BK channel Interacting Protein)
- mxl-2 (Max-like protein homolog 2)
- crtc-1 (CREB-regulated transcription coactivator 1 homolog)
- vab-3 (Paired box protein 6 homolog)
- cav-2 (Caveolin-2)
- swip-10 (Metallo-beta-lactamase domain-containing protein 1)
- C56E6.2 (Ras-related protein Rab-21)
- cyp-23A1 (CYtochrome P450 family)
- sma-6 (Serine/threonine-protein kinase receptor sma-6)
- catp-6 (Cation-transporting ATPase 13A3;Cation-transporting P-type ATPase N-terminal domain-containing protein;putative cation-transporting ATPase catp-6)
- lin-45 (Raf homolog serine/threonine-protein kinase)
- pkc-1 (Protein kinase C;Protein kinase C-like 1B)
- sgk-1 (Serine/threonine-protein kinase sgk-1)
- mml-1 (BHLH domain-containing protein;Protein WBSCR14 homolog)
- unc-23 (BAG domain-containing protein)
- dyn-1 (Dynamin)
- hlh-30 (Helix-loop-helix protein 30)
- clh-1 (CBS domain-containing protein)
- lars-1 (Leucine--tRNA ligase)
- atfs-1 (Stress activated transcription factor atfs-1)
- nhx-2 (Na(+)/H(+) exchanger protein 2)
- trx-3 (protein-disulfide reductase)
- mig-18 (Abnormal cell migration protein 18)
- sek-3 (mitogen-activated protein kinase kinase)
- osm-3 (Osmotic avoidance abnormal protein 3)
- catp-7 (Cation-transporting ATPase)
- egl-19 (Voltage-dependent L-type calcium channel subunit alpha)
- mdt-28 (Coiled-coil domain-containing protein mdt-28)
- ina-1 (Integrin alpha ina-1)
- unc-116 (Kinesin heavy chain)
- egl-4 (cGMP-dependent protein kinase;cGMP-dependent protein kinase egl-4)
- unc-40 (Netrin receptor unc-40)
- catp-5 (Cation-transporting ATPase;Cation-transporting ATPase catp-5)
- gcy-9 (Receptor-type guanylate cyclase gcy-9)
- rab-10 (Ras-related protein Rab-10)
- mdl-1 (Mad-like protein 1)
- cnb-1 (EF-hand domain-containing protein;Protein phosphatase 2B regulatory subunit cnb-1)
- tax-4 (Cyclic nucleotide-gated channel)
- pbo-4 (Na(+)/H(+) exchanger protein 7)
- rei-1 (Guanine nucleotide exchange factor rei-1)
- skn-1 (BZIP domain-containing protein;Protein skinhead-1)
- fbl-1 (Fibulin-1)
- ceh-23 (Homeobox protein ceh-23)
- daf-11 (Receptor-type guanylate cyclase daf-11;guanylate cyclase)
- slo-2 (RCK N-terminal domain-containing protein)
- wrm-1 (Armadillo repeat-containing protein wrm-1)
- madd-3 (Protein kinase domain-containing protein;putative dual specificity protein kinase madd-3)
- sek-1 (Dual specificity mitogen-activated protein kinase kinase sek-1)
- lmp-1 (LAMP family protein lmp-1)
- casy-1 (Calsyntenin C-terminal domain-containing protein;Secreted calsyntenin-1)
- hal-3 (uncharacterized protein)
- eva-1 (Protein eva-1;SUEL-type lectin domain-containing protein)
- dbl-1 (Protein dbl-1)
- mig-17 (Metalloprotease mig-17)
- sir-2.1 (NAD-dependent protein deacetylase sir-2.1)
- glo-3 (Gut granule LOss)
- apr-1 (Adenomatous polyposis coli protein;Adenomatous polyposis coli protein-related protein 1)
- nrde-3 (Nuclear RNAi defective-3 protein)
- dlk-1 (Mitogen-activated protein kinase kinase kinase dlk-1)
- gst-14 (glutathione transferase)
- aex-3 (MAP kinase-activating death domain protein)
- acs-20 (long-chain-fatty-acid--CoA ligase)
- let-23 (Receptor tyrosine-protein kinase let-23;receptor protein-tyrosine kinase)
- pmk-3 (Mitogen-activated protein kinase pmk-3;mitogen-activated protein kinase)
- rab-3 (Ras-related protein Rab-3)
- daf-4 (Cell surface receptor daf-4;Serine/threonine-protein kinase receptor;receptor protein serine/threonine kinase)
- cua-1 (P-type Cu(+) transporter)
